microRNA family: miR-103-3p/107 (seed GCAGCAU)
Species: Homo sapiens
Database: TargetScanHuman 8.0
Description: Members: hsa-miR-103a-3p AGCAGCAUUGUACAGGGCUAUGA; hsa-miR-107 AGCAGCAUUGUACAGGGCUAUCA
Method: default predictions from seed matches in 3' UTRs; a lower score predicts stronger repression

Cumulative weighted context++ score -0.4 or lower (145):
- VIRMA (vir like m6A methyltransferase associated)
- PHF19 (PHD finger protein 19)
- TFRC (transferrin receptor)
- TPD52 (tumor protein D52)
- SYT2 (synaptotagmin 2)
- RAB10 (RAB10, member RAS oncogene family)
- RCAN1 (regulator of calcineurin 1)
- CDK5R1 (cyclin dependent kinase 5 regulatory subunit 1)
- POLDIP2 (DNA polymerase delta interacting protein 2)
- HELLS (helicase, lymphoid specific)
- PTH (parathyroid hormone)
- ARIH2 (ariadne RBR E3 ubiquitin protein ligase 2)
- ACER3 (alkaline ceramidase 3)
- SCN8A (sodium voltage-gated channel alpha subunit 8)
- MIF4GD (MIF4G domain containing)
- PTEN (phosphatase and tensin homolog)
- FEZF1 (FEZ family zinc finger 1)
- ST3GAL2 (ST3 beta-galactoside alpha-2,3-sialyltransferase 2)
- SUN2 (Sad1 and UNC84 domain containing 2)
- RASSF8 (Ras association domain family member 8)
- UPF2 (UPF2 regulator of nonsense mediated mRNA decay)
- CUL4A (cullin 4A)
- EVA1A (eva-1 homolog A, regulator of programmed cell death)
- GPC6 (glypican 6)
- SNCG (synuclein gamma)
- TLCD3B (TLC domain containing 3B)
- SH3BP5L (SH3 binding domain protein 5 like)
- AGO1 (argonaute RISC component 1)
- PDE8B (phosphodiesterase 8B)
- BCAT2 (branched chain amino acid transaminase 2)
- GSKIP (GSK3B interacting protein)
- WDFY4 (WDFY family member 4)
- NSG1 (neuronal vesicle trafficking associated 1)
- ZBTB34 (zinc finger and BTB domain containing 34)
- VPS4A (vacuolar protein sorting 4 homolog A)
- VCAN (versican)
- UMOD (uromodulin)
- SYT6 (synaptotagmin 6)
- PABPC1L (poly(A) binding protein cytoplasmic 1 like)
- FRYL (FRY like transcription coactivator)
- SH3BP5 (SH3 domain binding protein 5)
- DNAJB4 (DnaJ heat shock protein family (Hsp40) member B4)
- TWF1 (twinfilin actin binding protein 1)
- ZFPM2 (zinc finger protein, FOG family member 2)
- PRKCE (protein kinase C epsilon)
- NFIA (nuclear factor I A)
- EIF5 (eukaryotic translation initiation factor 5)
- AGO4 (argonaute RISC component 4)
- PPP6R2 (protein phosphatase 6 regulatory subunit 2)
- SNX12 (sorting nexin 12)
- NF1 (neurofibromin 1)
- ARMC8 (armadillo repeat containing 8)
- PDCD10 (programmed cell death 10)
- KCNA2 (potassium voltage-gated channel subfamily A member 2)
- PGRMC2 (progesterone receptor membrane component 2)
- NDEL1 (nudE neurodevelopment protein 1 like 1)
- SH3GL2 (SH3 domain containing GRB2 like 2, endophilin A1)
- SDCBP (syndecan binding protein)
- UNC80 (unc-80 subunit of NALCN channel complex)
- FUCA2 (alpha-L-fucosidase 2)
- SH3BP4 (SH3 domain binding protein 4)
- RRAGC (Ras related GTP binding C)
- LONRF3 (LON peptidase N-terminal domain and ring finger 3)
- AMMECR1 (AMMECR nuclear protein 1)
- SNRK (SNF related kinase)
- CCDC50 (coiled-coil domain containing 50)
- N4BP1 (NEDD4 binding protein 1)
- NEK10 (NIMA related kinase 10)
- PPP6C (protein phosphatase 6 catalytic subunit)
- SNURF (SNRPN upstream open reading frame)
- C2CD5 (C2 calcium dependent domain containing 5)
- MCFD2 (multiple coagulation factor deficiency 2, ER cargo receptor complex subunit)
- NUDCD2 (NudC domain containing 2)
- RUNX1T1 (RUNX1 partner transcriptional co-repressor 1)
- LONRF1 (LON peptidase N-terminal domain and ring finger 1)
- ATL2 (atlastin GTPase 2)
- AXIN2 (axin 2)
- SEPTIN6 (septin 6)
- WNT16 (Wnt family member 16)
- SNX3 (sorting nexin 3)
- NAA15 (N-alpha-acetyltransferase 15, NatA auxiliary subunit)
- ZBTB10 (zinc finger and BTB domain containing 10)
- CPEB3 (cytoplasmic polyadenylation element binding protein 3)
- GREM2 (gremlin 2, DAN family BMP antagonist)
- HMGA1 (high mobility group AT-hook 1)
- ARMC1 (armadillo repeat containing 1)
- OTUD4 (OTU deubiquitinase 4)
- AGFG1 (ArfGAP with FG repeats 1)
- SPATS2L (spermatogenesis associated serine rich 2 like)
- EIF1AX (eukaryotic translation initiation factor 1A X-linked)
- PHYHIPL (phytanoyl-CoA 2-hydroxylase interacting protein like)
- SUSD6 (sushi domain containing 6)
- AC068987.1
- ZNRF2 (zinc and ring finger 2)
- AQP11 (aquaporin 11)
- JAKMIP2 (janus kinase and microtubule interacting protein 2)
- RASSF4 (Ras association domain family member 4)
- DUS1L (dihydrouridine synthase 1 like)
- COPS2 (COP9 signalosome subunit 2)
- ARHGAP17 (Rho GTPase activating protein 17)
- TDG (thymine DNA glycosylase)
- BTLA (B and T lymphocyte associated)
- ANO3 (anoctamin 3)
- PLEKHA1 (pleckstrin homology domain containing A1)
- RNF38 (ring finger protein 38)
- MED26 (mediator complex subunit 26)
- RAB40AL (RAB40A like)
- BCLAF3 (BCLAF1 and THRAP3 family member 3)
- GABRG2 (gamma-aminobutyric acid type A receptor subunit gamma2)
- POGLUT1 (protein O-glucosyltransferase 1)
- CACNA2D1 (calcium voltage-gated channel auxiliary subunit alpha2delta 1)
- CHD1 (chromodomain helicase DNA binding protein 1)
- ZHX1 (zinc fingers and homeoboxes 1)
- PPP2R3C (protein phosphatase 2 regulatory subunit B''gamma)
- MARCHF3 (membrane associated ring-CH-type finger 3)
- ARID2 (AT-rich interaction domain 2)
- DCP1A (decapping mRNA 1A)
- TRIAP1 (TP53 regulated inhibitor of apoptosis 1)
- BDNF (brain derived neurotrophic factor)
- PDZD8 (PDZ domain containing 8)
- PHF20 (PHD finger protein 20)
- GABRB1 (gamma-aminobutyric acid type A receptor subunit beta1)
- TBKBP1 (TBK1 binding protein 1)
- BAK1 (BCL2 antagonist/killer 1)
- TSPAN5 (tetraspanin 5)
- GPCPD1 (glycerophosphocholine phosphodiesterase 1)
- GPRIN3 (GPRIN family member 3)
- MAP3K21 (mitogen-activated protein kinase kinase kinase 21)
- NPAS3 (neuronal PAS domain protein 3)
- HAUS5 (HAUS augmin like complex subunit 5)
- ERLIN1 (ER lipid raft associated 1)
- RPUSD1 (RNA pseudouridine synthase domain containing 1)
- TMEM47 (transmembrane protein 47)
- YWHAH (tyrosine 3-monooxygenase/tryptophan 5-monooxygenase activation protein eta)
- NOVA1 (NOVA alternative splicing regulator 1)
- GALNT7 (polypeptide N-acetylgalactosaminyltransferase 7)
- MYBL1 (MYB proto-oncogene like 1)
- VWC2L (von Willebrand factor C domain containing 2 like)
- HELZ (helicase with zinc finger)
- GRIN2A (glutamate ionotropic receptor NMDA type subunit 2A)
- HACD2 (3-hydroxyacyl-CoA dehydratase 2)
- DESI1 (desumoylating isopeptidase 1)
- PAWR (pro-apoptotic WT1 regulator)
- TGFBR2 (transforming growth factor beta receptor 2)
- NRIP1 (nuclear receptor interacting protein 1)

Score from -0.4 to -0.2 (337):
ABCF1, ABHD2, ABL2, ACOX1, ACTG1, ACVR2B, ADAMTSL3, ADAP1, ADD1, ADGRA2, ADNP, AFF4, AIFM1, AK2, ALAD, AMOT, ANK1, ANKIB1, ANKRD42, APBA1, ARHGAP19, ARIH1, ARL8A, ARPC5L, ASH1L,
ASPNAT, ATP13A3, ATXN1L, ATXN7L1, AVL9, BACH2, BCL2L13, BCL2L2, BLMH, BOLA3, BTG2, C1orf226, C6orf62, CAB39, CALU, CAMK2G, CAMK2N1, CAMKV, CAPZA2, CARM1, CASK, CC2D1B, CCDC178, CCNE1, CCNYL1,
CD164L2, CD69, CDC37L1, CDC42SE1, CDK14, CDK6, CDK8, CDV3, CENPBD1P, CEP72, CEP85L, CHD2, CHD6, CHIC1, CHST11, CINP, CLOCK, CNDP1, CNOT6L, COBLL1, COPZ1, CORO2B, CREBRF, CRELD1, CSNK1G2,
CXXC1, DCBLD2, DCTN3, DCUN1D3, DCUN1D4, DGCR2, DKK1, DLG4, DLG5, DLL1, DPYSL3, DSC3, DYNC1I1, DYNLL2, EDA, EDIL3, EIF4B, ELK4, EML5, ENTPD7, ENTREP3, ESR1, ESRRA, EXOC5, FAF2,
FAM110C, FAM117B, FBXL20, FBXO10, FBXO24, FBXW7, FDXR, FERMT2, FGF18, FGF7, FLOT2, FNBP1L, FOXJ2, FOXJ3, FP15737, FRK, FUBP1, G3BP2, GADD45G, GGA3, GIT2, GNAI3, GNPNAT1, GOPC, GPATCH8,
GPR12, GPR6, GRAMD2A, GSTCD, HACD3, HAPSTR1, HERC2, HMGA2, HMGN2, HOXD10, HPSE2, IARS1, ICE1, IFFO1, IGSF3, IHH, IMPA1, IRF2BP2, ITSN1, KANK4, KAT7, KATNBL1, KCND1, KDM7A, KIF21A,
KIF23, KIF5A, KIF5C, KLF7, KPNB1, LATS2, LCOR, LETMD1, LIN28A, LRP1B, LRRC15, LRRC36, LRRC8D, MAF1, MAP3K3, MAP4, MAPK8, MBNL1, MBNL2, MBNL3, MEF2D, MFAP3, MFN2, MIB1, MIGA1,
MMS19, MSI2, MTFR1L, MTHFD1L, MTMR4, MXD4, MYB, MYH9, MYNN, NAA20, NEDD9, NFIB, NOTCH2, NPAS2, NR2C2, ORC6, OXLD1, PAFAH1B2, PAG1, PCDH17, PDE3B, PDE4D, PDIK1L, PDK3, PDK4,
PEG10, PIEZO1, PKIA, PLA2G2F, PLAG1, PLCB1, PLEKHF2, PNISR, PNN, PPIP5K2, PPM1E, PPP4R3B, PRKAB2, PRKG1, PRR14L, PRRT2, PTPN4, PWWP2B, RAB11FIP2, RAB1B, RAB30, RAB40A, RAI14, RAN, RAP2C,
RASSF5, RBBP6, RBM24, RDH10, RFWD3, RGS4, RIMS3, RNF125, RNF157, RNF24, RORB, RP11-302B13.5, RP6-24A23.6, RPS6KA3, RSPO3, RYBP, SALL4, SATB2, SBDS, SCAF8, SCAMP5, SCN1A, SCN2A, SEPTIN5, SETD1B,
SGMS2, SH2D2A, SINHCAF, SIPA1L2, SIX4, SKOR1, SLC2A14, SLC2A3, SLC30A10, SLC35A3, SLC35G1, SLC44A1, SLC45A4, SLC71A2, SMS, SNX11, SNX18, SNX24, SOWAHC, SPRY1, SPRY2, SPRY3, SRM, STAMBPL1, STRIP1,
STX3, SV2C, SVEP1, SYDE2, SYNDIG1, TACC1, TARDBP, TBC1D19, TBPL1, TFCP2L1, TGFBR3, TGIF2, TGM3, THSD7A, TIGD5, TLE4, TLK1, TMEM121B, TMEM184B, TMEM184C, TMEM239, TMEM250, TMEM260, TNIK, TNPO1,
TNRC6B, TRAF3, TRIM71, TRMT112, TSLIG3A, UBE2E3, UBE2Q1, UBL3, UHMK1, USP42, USP6NL, VAMP1, VAMP4, VAMP8, VAV3, VCF1, VCL, VOPP1, VSNL1, WASHC4, WNK1, WNT3A, WNT4, WWP1, YAF2,
YTHDC1, ZBTB37, ZBTB39, ZBTB8A, ZC3H12C, ZCCHC2, ZDHHC3, ZKSCAN1, ZMYM2, ZNF449, ZNF654, ZNF711

Score weaker than -0.2, or not scored (352):
GLRA2, HMGB1, SGSM2, SRGAP2, CLIP1, PPP2R5C, KIF3B, HLF, USF3, NFAT5, SMARCE1, TOB2, PATJ, KCNC4, PIANP, GTPBP2, FURIN, RGS17, RAB15, CBARP, PAK3, FZD4, BAZ2B, RAP2B, POMGNT1,
TTBK2, TMEM150A, SLC25A37, NR4A3, DENND5A, KPNA4, UBR4, POU3F2, GK, PDHB, SLAIN2, TSPAN9, RPRD2, EIF4EBP2, KB-1507C5.2, MRPS23, SENP5, TJP1, CDC27, ARID4A, TRIM26, CDC20B, SP3, SPTBN4, TMEM259,
TTC9, ASIC1, PLEKHA7, HIPK2, ESF1, GALNTL6, TSHZ1, SETD5, PRP4K, HTT, FBXL18, TBL1XR1, DNAJC3, NECTIN1, WASF3, DYNC1LI2, ENTPD4, KCNK12, ST8SIA3, JPH3, SHROOM3, HYCC2, LRRC14, AKAP12, PIK3R1,
DYRK2, AGPAT3, BCL9L, RAB11FIP4, MAK16, TULP4, DGKH, ZC3H12B, CCNJ, BAZ2A, KPNA1, KCNK7, UBXN7, CDK12, SDHAF4, SPIN1, KIAA1958, GABRQ, TRABD2B, LANCL3, CSNK1A1, FGF2, CPSF2, THOC2, PPP3R1,
SMCHD1, GATAD2A, PELI2, CNTNAP1, CDC6, AKAP13, ROR1, SLC8A2, TSHZ2, RBAK, KLF4, KIAA0232, SUZ12, XPO4, GLUD1, SREK1, SIM1, HIC2, POU3F3, HCFC2, LHX4, ALG9, CSNK1G3, STAG1, SALL1,
PAIP2B, TM7SF3, CLSPN, NUAK1, KYAT3, TIMP4, LRIG2, JADE2, RPS6KA5, TNFAIP3, HSD3B7, ZC3H7B, SYNGR1, BTRC, ZBTB16, UBE2L3, ANKFY1, KMT2D, TAOK3, STRN, ATP1B2, UGGT1, SOCS7, KAZN, HOXB2,
RNF152, FSTL4, GATAD2B, LARP4B, SCML4, NUP37, ARNT, APPL1, ELOVL6, CNNM2, GALNT13, NAV1, TERT, UBE2J1, DISC1, AGO3, RC3H1, SMTNL2, ANK3, PSMF1, CHRM1, VCP, MFN1, SYNRG, FAT4,
SLC2A13, CTNND1, ZBTB20, JOSD1, KCNH1, NOL4L, AP3M1, ANKRD52, USP14, CCNG2, ETV3, BCKDK, ENPP2, PI4KB, MAP2K6, KLHL18, NFAM1, NMT2, UBR3, CELSR2, THRB, THY1, NFATC2, TTLL7, AKIRIN2,
OSBPL6, LRRC40, STRBP, PER2, FGF10, ADGRB3, SOX6, HSPA12A, EFNB2, MAPKBP1, ELP1, DCAF5, SDC2, STYX, MMP24, MSH6, OGT, LRP2, ELAVL3, ATXN1, NLRP1, NREP, FAM81A, PALM2AKAP2, NOVA2,
ZHX3, SEMA6A, PURB, PRMT8, PCGF2, SNX30, ARHGAP5, PRPF38B, OIP5, SLC20A2, KIFC2, UBE2W, CENPP, MGA, SLC26A10P, HNRNPA2B1, KCMF1, ZNRF3, PHF5A, LHPP, FAM168B, PDE3A, MAPK1IP1L, CCDC171, ETNK1,
ST8SIA4, CACNA1C, MYCN, DCAF10, IMPG1, LUZP1, LRP1, PURA, EN2, ATAD2B, CLCN5, ST13, SH3PXD2A, SERPINH1, ZNF827, TMC7, GAN, ABI2, GNAO1, KPNA3, TAOK1, CELF2, RASAL2, DIAPH2, SF1,
FOXG1, CAMKK1, MTF1, NR1D2, SLC66A2, RORA, ITPRIP, EPC2, KIF1B, SCAI, SRGAP1, FOXP1, TSPAN31, NAV2, PCGF5, SLITRK1, CGGBP1, SIK2, SHC3, PDS5A, NOS1, ACACB, AHSA2P, DEPTOR, UBE4A,
SLC5A3, PAPPA2, CECR2, NUP50, TBC1D4, KCNN3, SLITRK3, LRRC4C, SEL1L3, XPO7, SPSB4, WDFY2, SLC8A1, ADCYAP1, NHSL2, NCOA2, MAML1, CEACAM1, REST, SEC22C, DICER1, USP47, AJUBA, UBE2R2, ETF1,
DSC1, KHDC4, CYRIA, RP11-192H23.4, LRRC55, DCUN1D5, SRSF10, LDLRAD2, PPIG, LIN7A, CCDC6, PPIL4, PITPNA, ATXN7, OAF, RTKN2, SBNO1, GNS, EBF1, FAM13B, SUFU, MTMR3, RPGRIP1L, ZNF652, THRA,
PACSIN1, DPP8
